Organism: Homo sapiens
Source: DisGeNET, curated associations
Class: Neoplastic Process

Associated genes (6):
- DCC (DCC netrin 1 receptor): score 0.30; CGI; 0 papers
- EGFR (epidermal growth factor receptor): score 0.30; CGI; 0 papers
- RNF6 (ring finger protein 6): score 0.30; CGI; 0 papers
- TGFBR2 (transforming growth factor beta receptor 2): score 0.30; CGI; 0 papers
- LZTS1 (leucine zipper tumor suppressor 1): score 0.30; CGI; 0 papers
- WWOX (WW domain containing oxidoreductase): score 0.30; CGI; 0 papers

Disease: Benign neoplasm of esophagus
UMLS: C0153942
